Organism: Homo sapiens
Source: Enrichr library DSigDB
Set type: genes related to a drug: targets, kinase assay hits, perturbation signatures and literature links
Resource: http://tanlab.ucdenver.edu/DSigDB/DSigDBv1.0/

Genes (12):
CYP2D6, MDM2, ABCB1, SLC29A1, APAF1, MDM4, SCN3A, SCN1A, DRD3, IL1B, DRD1, TDP1

Gene set: LIDOFLAZINE TTD 00008978
